Transcription factor: STAT6 (signal transducer and activator of transcription 6)
Species: Homo sapiens
Database: ChEA3 tissue library, lung
Content: genes co-expressed with the factor in samples of this tissue

Co-expressed genes (300):
ARAP1, TNS2, MAN2C1, HDAC7, SYNPO, MYO15B, ZBTB4, CALCOCO1, TNS1, ALS2CL, DENND3, TUBGCP6, PLXND1, CBX7, ECHDC2, NBEAL2, NPNT, CIRBP, SLC34A2, ADCY4, CGNL1, GABBR1, SNX1, MBD6, AQP1,
ARHGEF2, SELENOP, RBM6, NRBP2, ARAP3, SELENBP1, MLLT6, ENGASE, MTARC2, SFTA3, ACE, ARHGEF10L, TMEM125, FHOD1, PLXNA2, TMT1A, RAB11FIP1, AHSA2P, PNPLA7, CTSO, SFTPA1, CACNA2D2, EMP2, VASH1, IQSEC1,
TOM1L2, WSB1, SLC15A2, ADGRF5, DOCK6, PPP1R13B, SFTPA2, WWP2, AOC3, ADCY7, CTDSP2, SYT15, NOTCH4, SH3D19, N4BP1, SHANK3, H6PD, RBPMS, ADAMTSL4, UBA7, EPAS1, PNPLA6, TTLL3, CLIC5, CYBRD1,
EFCC1, SRRM2, DDX17, DAAM2, CTSZ, ERG, ABR, TMPRSS2, RAPGEF3, VEGFA, DUOX1, MAP3K6, HLF, LMTK1, ARHGEF17, TNXB, COL4A3, TRAK1, LMO7, MARF1, LENG8, TNFRSF14, ALAD, SUSD2, LTBP4,
DRAM1, ENTREP1, SUSD6, FAM20A, IL1R1, EHBP1L1, SACK1E, C1orf116, CTDSP1, TMEM63B, PTPN21, CD34, ARHGAP27, NKX2-1, ATG16L2, ARHGEF15, SPARCL1, GSAP, CHKB, ADH1B, TIMP3, KHNYN, LAMP3, GPD1L, MINK1,
RBMS2, UBL3, STAT2, AXIN2, PDZD2, RGL3, NPR1, FAM193B, MEGF6, CTSH, ZMYND15, ARGLU1, SCN4B, MT-ND6, ARHGAP31, SFTPC, CD302, DHCR24, DTX4, WWC3, ARHGAP44, HSPA12B, ABI3BP, TPPP, PLA2G4F,
MGAT3, PLXNB1, TBX4, TDRD10, SLCO2B1, SLC5A9, SLC39A8, IL4R, ESRP2, SKI, EMCN, PBX2, AQP4, GIMAP8, EML3, C1RL, RASSF4, SIGLEC1, VPS39, FMO2, BCL6, APLP2, SFTPD, FBXW4, A2M,
SAMHD1, UNC13B, CD93, GRIPAP1, CMKLR1, JMJD7-PLA2G4B, RPS6KA2, ANKRD29, MUC1, ADD1, PRELP, RGL1, TAF1C, ABCA3, PHF2, KCNS3, TMEM198B, ITM2B, MGP, NR4A1, IGIP, NEBL, MMP28, ABCA8, SEMA3B,
RAPGEF1, BCL2L2, TBC1D9, SFTPB, CYYR1, ROBO4, IFT140, TSPAN12, NOD1, KLF13, FGD5, LMO3, RTKN2, GIGYF1, TLE2, EPB41L5, ECM2, IL6R, WDTC1, NAPSA, DNAAF9, NOTCH1, KDM5D, CAMKK2, TRIM8,
KANK2, ARRB1, ARHGEF1, CLEC14A, ETV3, TMEM74B, RHOBTB2, CNOT12, ATP2C2, APOBR, ZMAT1, RP11-949J7.8, BTG2, MMRN2, ACVRL1, CAT, DNAJB2, ETS2, FHDC1, CDH5, EDNRB, CLDN18, BCAM, WDR91, DHX58,
HEXD, CYP2B7P, MEF2A, VEGFD, C2, TEP1, DAB2IP, C3, ANOS1, LPCAT1, TGFBR2, SCNN1B, KCTD12, SIDT2, LAMB2, SLIT3, RNF145, PRX, FCHO2, MZF1, TACC1, SDC4, HYAL1, MAMDC2, RNF146,
FOXO4, BTNL9, ACSS1, SORBS3, AFF1, ZDHHC11B, DAPK1, NUMB, HSD17B4, LIMCH1, CLEC7A, PRKCZ, LGI3, ADARB1, FHL5, TMEM63A, NXPH3, KLKB1, LUM, CFI, RHOB, PHLDB1, AMY2B, DOCK4, SLC15A3
